cellular modified amino acid metabolic process
Mus musculus, miEAA, miRPathDB GO Biological process mature

microRNAs (10):
- mmu-miR-23a-3p
- mmu-miR-653-5p
- mmu-miR-532-5p
- mmu-miR-449c-5p
- mmu-miR-511-5p
- mmu-miR-449b
- mmu-miR-582-5p
- mmu-miR-23b-3p
- mmu-miR-135a-5p
- mmu-miR-135b-5p
